Disease: CTCF-related neurodevelopmental disorder
Species: Homo sapiens
Database: Orphanet rare diseases and associated genes
Description: A rare, genetic, neurodevelopmental disorder characterized by global developmental delay, borderline to severe intellectual disability, feeding difficulties, behavioral anomalies, vision anomalies and mild facial dysmorphism. Other associated features may include microcephaly, short stature, urogenital or palatal anomalies (e.g. cleft palate), minor cardiac defects, recurrent infections or hearing loss.
Identifier: ORPHA:363611
Parent terms: is a Multiple congenital anomalies/dysmorphic syndrome-intellectual disability; is a Genetic multiple congenital anomalies/dysmorphic syndrome-intellectual disability

Associated genes (1):
- CTCF (CCCTC-binding factor): disease-causing germline mutation(s), PMID:23746550
